Organism: Candidozyma auris
Source: Gene Ontology annotations
Aspect: biological process
Evidence codes: IEA electronic annotation

Genes annotated directly (1):
- B9J08_003761: acts upstream of or within, IEA

GO term: maintenance of rDNA
Any process involved in sustaining the fidelity and copy number of rDNA repeats.
Identifier: GO:0043007
Synonyms: rDNA maintenance; ribosomal DNA maintenance
Parent terms: is a maintenance of DNA repeat elements
